Organism: Rattus norvegicus
Source: SMPDB, Enrichment Map gene sets
Note: members projected from human orthologs

Genes (20):
- Ambra1 (autophagy and beclin 1 regulator 1)
- Becn1 (beclin 1)
- Cdipt (CDP-diacylglycerol--inositol 3-phosphatidyltransferase)
- Egfr (epidermal growth factor receptor)
- Erbb2 (erb-b2 receptor tyrosine kinase 2)
- Fig4 (FIG4 phosphoinositide 5-phosphatase)
- Inpp4b (inositol polyphosphate-4-phosphatase type II B)
- Inpp5d (inositol polyphosphate-5-phosphatase D)
- Pi4ka (phosphatidylinositol 4-kinase alpha)
- Pik3c2a (phosphatidylinositol-4-phosphate 3-kinase, catalytic subunit type 2 alpha)
- Pik3c3 (phosphatidylinositol 3-kinase, catalytic subunit type 3)
- Pik3cd (phosphatidylinositol-4,5-bisphosphate 3-kinase, catalytic subunit delta)
- Pik3r1 (phosphoinositide-3-kinase regulatory subunit 1)
- Pik3r4 (phosphoinositide-3-kinase, regulatory subunit 4)
- Pikfyve (phosphoinositide kinase, FYVE-type zinc finger containing)
- Pip4k2a (phosphatidylinositol-5-phosphate 4-kinase type 2 alpha)
- Plcb1 (phospholipase C beta 1)
- Pten (phosphatase and tensin homolog)
- Synj1 (synaptojanin 1)
- Vac14 (VAC14 component of PIKFYVE complex)

Pathway: Phosphatidylinositol Phosphate Metabolism
Identifier: SMP0000463
